Late-onset combined immunodeficiency due to ICOSL deficiency
Homo sapiens, Orphanet rare diseases and associated genes

Identifier: ORPHA:695191
Parent terms: is a Combined immunodeficiency with low immunoglobulins and normal B cells

Associated genes (1):
- ICOSLG (inducible T cell costimulator ligand): disease-causing germline mutation(s), PMID:30498080
